Organism: Schizosaccharomyces pombe
Source: Gene Ontology annotations
Aspect: molecular function
Evidence codes: IBA biological aspect of ancestor; IDA direct assay; IEA electronic annotation; ISM sequence model; ISO sequence orthology

Genes annotated directly (3):
- lys7 (alpha-aminoadipate reductase phosphopantetheinyl transferase Lys7): enables, IDA PMID:12127488; IDA (has input lys1) PMID:15546125; IEA; IBA
- fas2 (fatty acid synthase alpha subunit Fas2): enables, IEA; ISO
- ppt2 (holo-): enables, IEA; ISO (has input SPOM_SPAC4H3.09; part of fatty acid biosynthetic process); ISM (part of fatty acid biosynthetic process) PMID:21270388

GO term: holo-[acyl-carrier-protein] synthase activity
Catalysis of the reaction: CoA + substrate-serine = adenosine 3',5'-bisphosphate + substrate-serine-4'-phosphopantetheine. The transfer of the 4'-phosphopantetheine (Ppant) co-factor from coenzyme A to the hydroxyl side chain of the serine residue of acyl- or peptidyl-carrier protein (ACP or PCP) to convert them from the apo to the holo form.
Identifier: GO:0008897
Synonyms: 4'-phosphopantetheinyltransferase activity; alpha-aminoadipate reductase phosphopantetheinyl transferase activity; phosphopantetheinyltransferase activity
Parent terms: is a phosphotransferase activity, for other substituted phosphate groups
